Organism: Homo sapiens
Source: ChEA3 tissue library, liver
Content: genes co-expressed with the factor in samples of this tissue

Co-expressed genes (300):
CEP97, G2E3, WAPL, GTPBP8, CPSF2, NPAT, MIS18BP1, THAP12, DIS3, PIBF1, TYW5, SLC71A1, FBXO34, TEX10, ETF1P2, CEP76, DBR1, EIF2S1, MRE11, TRMT5, ZNF850, ATP11B, ZNF724, SRFBP1, TBC1D23,
AQR, BRCA2, RP11-95I19.2, ARL5A, RB1, ZNF148, TMX1, TASOR, SRSF10, RP11-201O14.1, RP4-714D9.4, PHF6, RP11-225N10.3, MYNN, STAG1, CTC-250P20.1, RANBP2, HMGB3P14, PPIP5K2, TMEM14EP, ZNF551, SENP6, ATP6V0A2, ANKRD13C, FANCM,
MED21, PDS5B, MRPL3, RIF1, SGO2, PDE12, PHF3, RP11-665C16.1, POC5, SMCHD1, LRR1, RAD51B, PCNX4, FBXO5, AC092881.1, RAPGEF6, DDX20, GPR22, TXNDC16, TAF4B, COMMD2, ZNF451, RBL1, RP11-173A8.2, NBN,
BLM, CEP57L1, MFN1, ZGRF1, ATP6V1A, BORA, GTF2F2, CENPC, SUV39H2, SPAST, CEP295, TOPBP1, PBRM1, ICE2, SLC30A6, ATM, HNRNPC, U2SURP, HMGN1P8, KIAA0586, UTP15, DBF4, AFG2A, EIF2A, POLE2,
CCDC66, SMC5, WDHD1, XPO4, TRIM59, TAF1B, DHX36, ESCO1, NCBP1, SRBD1, ERBIN, SAMM50P1, RNF138, ZBTB11, COG5, BCLAF1, HAUS3, EXOC5, KDM5A, SCML2, MMS22L, DHX15, UBA2, SOCS4, HLTF,
APC, ATAD2B, GALC, GMPS, CCDC144CP, TMED8, TRNT1, C2orf69, RP11-479I16.2, RGS17P1, ZNF90P1, ISY1, CCP110, WDR17, PPIL4, KIAA1143, FNIP1, MRPL42, MSANTD4, SEC22C, ATG3, SP4, ERI1, ACAP2, ZNF555,
RO60, PRPF40A, TBL1XR1, ZNF207, LIN54, PLK4, ANKRD49, SRSF3, RP11-641C17.4, RFC3, USP15, PIK3R4, TOPORS, USP37, REST, TRMT10C, NAA16, MTF2, POLQ, SNW1, DCUN1D1, CHD1, GSTCD, NUDT4B, NUDT4P2,
IRAK1BP1, H1-4, ZW10, HAUS6, GTF2H3, ZNF175, EEF1A1P25, PPP1R12A, TOP2B, EED, LRRC40, NAA50, EPS15, ARMC8, TAFA2, OTUD4P1, ZNF225, MORC3, CHEK1, UBR1, NRSN1, MATR3, XRN2, SNRNP40, SMC2,
NAA25, PPAT, ZNF800, FAM20B, RHOT1, KIF18A, DDX10, OSBPL8, C11orf65, CPAP, SMARCAD1, FSBP, METTL2B, ZNF85, CGAS, GAPVD1, CPSF3, ASTE1, B3GNT2, PSMD10P1, PIKFYVE, GPALPP1, NAA15, SPN, VRK1,
PDS5A, G3BP1, ANKRD26P4, ITGA4, RNF169, DTD2, MTPAP, TBP, MTBP, DCP2, RNGTT, ABCE1, DPRXP1, KIF11, ZNF227, TTK, KIAA1586, WDR12, MICU2, RP11-474L11.5, SNX6, USP1, SUPT16H, WDR76, CEP350,
RP11-259F16.3, NUP58, ST8SIA6, SUCLA2, XRN1, NBAS, AUNIP, UTP23, RHOQP1, ZSCAN12, HEATR1, QTRT2, CDC27, HECTD1, USP24, KBTBD8, HBS1L, SMARCA5, AC002543.2, LYRM7, ZNF654, RAD1, CENPK, VPS50, OMG,
RP4-560B9.6, H1-3, BTBD7, NSUN3, CKAP2, HAT1, TOGARAM1, RNF144A, BTF3L4, SRMP2, TAF2, PLCG2, RLIM, LIN9, EMSY, FRYL, BACH1, PDIK1L, RP11-381E24.1, PLSCR2, SMU1, RP11-397P13.6, ZNF45, ZNF426, ATP7A

Transcription factor: ZNF639 (zinc finger protein 639)
